microRNA set: inositol trisphosphate biosynthetic process (GO:0032959)
Species: Mus musculus
Database: miEAA, GO Annotations indirect mature

microRNAs (2):
- mmu-miR-17-5p
- mmu-miR-124-3p
